Transcription factor: HOXA6 (homeobox A6)
Species: Homo sapiens
Database: ChEA3, ARCHS4 co-expression library
Content: the 300 genes whose expression follows the factor's most closely across public RNA-seq samples

Co-expressed genes (300):
HOXA5, HOXA3, HOXA10, HOXA9, IRS4, SPINK2, FAM30C, HOXB6, FAM30B, HOXB3, PRL, PRSS57, MACROH2A1, HOXD11, FOXC1, HOXA7, ZNF703, IGHJ1, SPEN, HOXD10, HOXA11, HOXB9, BCOR, HOXD13, CD34,
IGHVIII-5-1, AVP, CTBP2P8, HOXB4, IGHJ1P, KLHL15, SRCAP, HOXC4, AFAP1L1, RNF220, BAHCC1, ZNF503, ZFP36L2, CAT, ATP8B4, STAG3L3, AMOT, AK2, GNA15, SPNS3, DDX11, HCFC1, IGHJ2P, EGFL7, HOXA4,
DIPK1B, MYBBP1A, MTR, MPL, NAPRT, HOXB8, FLT3, RNPS1, HOXD9, RPS2, TSPAN32, HOXA13, MAZ, GOLGA8M, POLE, HHEX, HOXB5, P2RX1, CPXM1, COMT, RPS15, RNF40, RBM42, HOXC10, SLC39A3,
PFAS, OR7G15P, NKX2-3, KMT2D, CYTL1, SLC19A1, HOXC6, ZBTB45P1, PRPF8, TTC24, ZNF768, BST2, HOXD3, EFCC1, HOXB2, PCBP2, FPGS, CSPG4P11, TICRR, TMEM201, YDJC, ARL6IP4, MSRB3, SETD1A, EWSR1,
GAPDHS, POLDIP2, SLC17A9, GOLGA8N, MYH4, PARP1, CYP4A26P, QTRT1, ILF3, INKA1, PDZK1, JRK, NPR3, GPR146, CAD, STING1, ANGPT1, BMS1P2, LSM7, ACOT2, NFE2, FES, GPR79P, FUT4, CRYGD,
PKN3, DDX12P, ERG, HAUS5, MCM5, BCL7A, RRP7BP, PDZK1P1, GATA2, HUWE1, TRRAP, HOXB7, ARHGDIB, OR10AB1P, RUVBL2, POLD2, RPS2P5, MAPKAPK3, ARMC5, NEURL4, BRD2, CSNK1E, RAB37, HOXC11, MNX1,
SCRN2, H1-4, OR7E106P, USF2, LMO2, TGFBRAP1, MIF, HMGB3P17, LRRC75A, NUTM1, SPN, SF3A2, OR4C50P, ARL17A, CDCA7, RNASEH2C, DYTN, SMC1A, FAM27E3, COQ8A, ZNF629, MTA1, MYO15B, DUS3L, CEBPE,
IGHV3-65, RRP1B, POM121, UBA7, UBAP2L, SMARCB1, SEPTIN6, MTAPP2, HSH2D, CHAF1A, RAVER1, ZNRF2P2, PRRC2A, RPL18, KATNB1, GUCY1A1, ETS2, MYB, EEF2, STRIP1, NT5C, CHERP, PRCC, KCNJ18, ALX3,
PCNT, RBM14, NKAIN2, DUT, SMIM24, RARRES2P2, TELO2, MCM7, OR2C3, FARSA, IGHD2-2, SF3B3, POLD1, LAT2, PRPF31, STAG3L2, HOXD8, IRF2BP1, RPL29, FAM117A, BCR, ACTG1P12, ADAT3, TCOF1, SLC25A6,
CHTF18, CNGA2, EEF1G, ZBED1, MAPK12, DGCR6L, CFAP119, GLB1L2, ST8SIA6, CDK6, OR4S2, ANAPC5, HASPIN, PROM1, PTCHD3P3, IFRD2, SPPL2B, RITA1, RRP7A, FANCA, CYP4F36P, PKD1P1, ZNF598, MBOAT7, ITGA4,
KIF7, RCC1, DEFB109B, PDPK2P, HNRNPL, CAPN15, CDT1, OR2T32P, SLIT2, LMOD1, NSD1, NRIP1, SMURF2P1, RARRES2P1, OR7G3, UBA1, DHX37, STAG3L1, MTCO2P31, H2AC19, ESPL1, ABCD4, ALKBH6, MPI, KRT8P26,
PGBD4P1, LBX1, OR5BK1P, FOXK2, OR52N2, HNRNPU, NBPF1, MSI2, MDC1, ECH1, CLDN15, MAF1, GJA8, SLC25A11, MRPL16, SNRPA, KRT18P15, TRBVB, TEC, PRSS21, WDR90, DEPTOR, GTPBP1, CD74, PRDM13
